Organism: Danio rerio
Source: ZFIN single-gene phenotypes, by affected structure or process
Aspect: zebrafish anatomy

Genes whose perturbation gives this phenotype (5):
- fn1a (fibronectin 1a): (absent) s843Tg + MO3-fn1a ZDB-PUB-120905-5
- itga5 (integrin subunit alpha 5): (absent) s843Tg + MO2-itga5 + MO3-itga5 ZDB-PUB-120905-5
- klf2a (KLF transcription factor 2a): (decreased length) s843Tg + MO1-klf2a ZDB-PUB-140924-1
- mmp2 (matrix metallopeptidase 2): (decreased length) s843Tg + MO3-mmp2 ZDB-PUB-140924-1
- tnnt2a (troponin T type 2a (cardiac)): (mislocalised laterally) s843Tg + MO1-tnnt2a ZDB-PUB-120905-5

Phenotype: interrenal  angiogenic sprout
Sprout from the dorsal aorta that develops into the interrenal vessel.
Identifier: ZFA:0005802
Parent terms: is a anatomical entity; is a angiogenic sprout; part of interrenal primordium
